Organism: Mus musculus
Source: TFLink, small- and large-scale evidence (part 3 of 5)

Targets, continued:
Mpz, Eif2a, C2cd2, Larp6, Mri1, Tmem209, Hmga2, Armc5, Mdp1, Asb16, Sbno1, Ankrd10, Klhl9, Ctdspl2, Syne2, Cacna1d, Cfap57, Prelid1, Rars2, Noazfp, Mmab, Slc28a2, S100a11, Ptk2, Nav2,
Mcm3, Cct3, Psmc4, Mars1, Fbl, Cfap263, Klrb1a, Ak8, Trim72, Fbxo44, Fbln1, Bmal2, Arel1, Ppard, Mrpl49, Syde1, Ciroz, Gm49486, Eef1g, Habp4, Ano6, Rlbp1, Zfp64, Tent5a, Myo6,
Vps16, Fam168a, Gsdma, Gid4, Dnajc16, Myl2, Nap1l1, H1f4, Sftpb, Thoc1, Il17rc, Tomm70a, Slc35a3, Lrrc8d, Ccdc85c, Rps6kl1, Cenpp, Slfn5, Ndufs8, Thap1, Fdxacb1, Krt7, Tbx2, Pdgfra, Zbtb6,
Fuca2, Palm3, Cysltr1, Raet1e, Serpinb9b, Tchp, Vwde, H2bc3, Tnni3, Hoxc9, Cfp, Podn, Pak4, Afg1l, Rad9b, Atp6v1g2, Kctd11, Scaf4, Ccne2, Surf2, Rplp2, Ctps1, Ccl2, Slc9b2, Nme2,
Zfp358, Tmtc1, Tmbim1, Aoc2, Araf, Tnfaip8l2, Rbis, Atoh1, Tifa, Stk35, Rtn4rl2, Syde2, 4930519P11Rik, Gsdma3, Barhl2, Rnf217, Matn3, Mapre1, Dtnbp1, Poglut1, Hdac10, Nlgn2, Calhm1, Eif3h, Stmn4,
Bcas1, Eif2b5, Dus1l, Sh3gl3, Kctd1, Ammecr1l, Egr1, Ctla2a, Nkd2, Mindy1, Lcn2, Rgs8, Gp1ba, Sh3bp5l, Mrpl20, Fuz, Traf1, Chchd5, Usp11, Fgfrl1, Kctd12, Tmem86b, Gba2, Rab33b, H2-T25,
Cblb, Hbegf, Gm9945, Bpifa1, Myct1, Trabd, Pik3ip1, Exoc3, Peg3, Aasdh, Ttc7, Amn1, Morc2a, Tpst1, Ei24, Rasal1, Hemgn, Cstf2t, Tacc3, Rheb, F2, Osbp2, Chn1, Acan, Glt1d1,
Slc12a5, Tmem139, Cxcl17, Mtco2, Sp110, Avpr1b, AI854703, Vps41, Mtmr4, Itprid2, Lhx5, Cept1, Coa4, Itm2c, Utp25, Bco2, Septin8, H2ac23, Top6bl, Ntmt2, Gm21981, Hpgds, Calhm2, Tmem232, Crip1,
Nab1, Ndufa2, Kctd5, 2200002J24Rik, Rnf215, Nfat5, Acacb, Med9, Slc10a4-ps, Slc35g1, Bag5, Agpat3, Hdx, Cdr2l, Enpp5, Fh1, Ppp2r3a, Vps33a, Mettl6, Ubxn6, H2bc18, Fam199x, Xrcc1, Pacsin1, Gm10699,
Socs7, Creb3l2, Rita1, Mapk10, Dab1, Nalcn, Uso1, Lcn5, Aadat, Slc25a14, Itgb1bp1, Nup62cl, Dock2, Col6a5, Lgr4, Pld3, Zfp704, Gpr108, Lrrc61, Mmachc, Abcb8, Fkbp4, Cntfr, Mgat4b, Fhip2a,
Lmod3, Clip3, Rcor1, Tdrd1, Usp20, Cdkn1a, Eif4b, Zfp7, Bmp2, Pign, Lrch3, Mtr, Large1, Arl16, Sbf2, Tomm7, Pram1, Alx3, Antkmt, Cux2, Odad1, Gm10188, Extl3, Pald1, Prr13,
Ctsd, Mtf1, Mertk, Tpt1, Pdgfd, Nox1, Zfp707, Lsm11, Pde1a, Smc3, Prrt2, Fmnl2, Mcrip2, B3galt2, Colgalt2, Pde5a, Bfsp1, Sugp1, Reep2, Usp18, Yipf2, Aadac, Rbbp7, Zfand5, Gm10295,
Ak5, Rbm14, Slc6a3, Mutyh, H2ac4, Zfp950, Mief2, Fkbp3, Spata45, Ptger4, Paip2, Mmaa, Grik4, Morc1, Fbxl12, Pygm, Or51a10, Samhd1, Bok, Cgrrf1, Hyal3, Ngrn, Brpf3, Ppa1, D130043K22Rik,
Fcgr4, Galnt10, Igf1, Fcer2a, Bmp1, Cenpe, Ptp4a3, Npat, Glrb, Abca3, Klc2, Gm3248, Pvr, Ccdc116, Sema4f, Ccdc18, Ifngr2, Zfp120, Pelo, Ankrd17, Arhgef4, Majin, Tex26, Lrrfip2, Cd82,
H2-T24, Thg1l, Cbfb, Dynll1, Ccr9, Serpinb8, Selenow, Snrpd2, Spin4, Nxph4, Uox, Amot, B3gat3, Ugp2, Col11a1, Zfp839, Gpd2, Marchf10, Psmc1, Cldn10, Slc44a2, Plau, Fndc3c1, Farsa, Adamts1,
Tcf15, Naa38, Klhl18, Trim21, Tspan9, Zfp92, Zfp1006, Prkcg, Ddx10, Gm5468, Tle7, Herc3, Cklf, Slc25a42, Eef1a1, Apobec3, Zfp119b, Bend5, Lhx2, Aen, Ogfod1, Dmac2, Ipcef1, Pcca, Manba,
Steap3, Speer1d, Fhl2, Ddx42, Astl, Atoh8, Cdkn1b, Denr, Hnrnpc, Ptprc, Gpc5, Gmeb1, Pdzrn3, Hspe1, Mbtps1, Syt5, Cog2, Arl2bp, A930004D18Rik, Slc18a2, Erbb3, Xrcc3, Gtf2b, Havcr1, Hey2,
Glp1r, Tmem161b, Tbc1d22b, Prkca, Kazald1, Abcb5, Igkv3-4, Acsm3, Fgf9, Pde4c, Dnmt1, Pgf, Dync1i1, Rapgef6, Smarcd2, Gad1, Gm42688, Tmem119, Zc3hc1, Pou2af3, Tal1, Haus8, Smim29, Arhgef18, Arpc1b,
Bcat1, Cyyr1, Bmpr1b, Cpne5, Pimreg, Tfrc, Ppm1j, Gsdme, Lipg, Rflna, Pik3r1, Sgce, Zc3h3, Trex1, Dnaaf10, Tfdp2, Senp8, Fndc3b, Cdc50b, D630039A03Rik, Gpn2, Gimap4, Sdcbp2, Dennd4c, Kremen2,
Dffa, Fhl1, Polr1d, Tia1, Sf1, Gas2l3, Ro60, Trp53rkb, Rrp8, Piezo1, Fam221b, Crisp2, Slc25a10, Il31, Mcm3ap, Trgv2, Kif21b, Tbpl1, Dntt, Garin4, Ifi47, Ccdc28a, Nbas, Vrk2, Cep120,
Foxo6, Maco1, Rsbn1, Xpo5, Lrch4, Sec62, Sall2, Bcl2a1d, Plscr1, Ston2, Rtf2, Nrxn3, 2610021A01Rik, Psd, Gm17472, Med11, Mrpl35, Serbp1, Uba1, Ehbp1, Tinagl1, Dpf1, Gla, Epha4, Traj16,
Camsap2, Zfp574, Rnaseh1, Slc35e1, Mgat4d, Ppp3r1, Zfp609, Pfn1, Rgma, Gmfb, Cdk2ap2, S100a5, Taf1c, Stxbp1, Kctd19, Map3k3, Slc30a1, Trim46, Nit2, Neil1, Rwdd3, Lrfn4, Rbmxl1, Pigz, Gm10277,
Flvcr2, Emb, Nlrp4a, Tex22, Tsen15, Zfp141, Pex11b, Ctxn2, Nhej1, Naa16, Jmjd8, Selenos, Gripap1, Nos2, Ifi209, Rnf39, Rd3l, Krt79, Slc22a5, Enpp4, Ruvbl2, Mon1b, Ggnbp2, Igfbp2, Cacnb4,
Sh2d5, Hhip, Nup58, Cul7, Kmt5a, Ilrun, Hoxc12, Ca5b, Eno4, Spef2, Trak1, Mcts2, Atg5, Eme2, Adgrl2, Tnik, Pias3, Prr3, Armc10, Zfp846, Cyp46a1, Phc2, Hells, Adgrv1, Wsb2,
Afg3l2, Atg14, Ptgir, Upb1, Fam227b, Coil, Rps18, Pfdn4, Rnft1, Ndufb10, Primpol, Hip1, Fbxo48, Rbms1, Nfx1, Spmip7, Casp3, Mbd3, Cdk5rap2, Pigm, Pid1, Pycard, Adpgk, Alox12e, Tmem54,
Gm10912, Gps2, Nradd, Klhl41, Rgs9bp, Pgam5, Ufm1, Cbx5, Aox1, Gna14, Gm16181, Mzt1, Timm10b, Gstk1, Tnks2, Ip6k1, Zfp959, Ddx46, Zkscan4, Ighv1-67, A630095N17Rik, Gli3, Gata5, Galnt3, Lef1,
Dpf2, Lmbr1, Tyro3, Fam131a, Slc35f5, Foxs1, Prrt1, Tdrkh, Colq, Slain2, Bsn, Drd1, Mro, Ret, Rbm41, Slc35c1, Hcar1, Matcap1, Whr1, Jpt1, Far2, Apip, Ankrd52, Nkd1, Hdhd2,
Mgarp, Rprml, Folr2, Gm9996, Vps28, Nod1, 2210016L21Rik, Mxi1, Tpm4, Gm13889, B930094E09Rik, Rars1, Zcchc9, Ramacl, Ap1g2, Zfp691, Epg5, Qki, Gypa, Cd83, Eif3d, Gm9837, Slc29a2, Six1, Dnajc14,
Acd, Gatb, Rgs17, Gk, Lmbrd1, B3galt6, Prune2, Mgat4e, Dhdh, Capn3, Kti12, Rc3h1, Ramp3, Pex10, Emg1, Id3, Sdha, Mknk2, Eif4e, Acvr2a, Wfdc10, Eya4, Arhgap42, Dgkh, Abraxas2,
Fut7, Tmprss7, Ppp1r8, Grb10, Pogz, Rusc1, Phpt1, Smim5, Btnl10, Ggcx, Cd19, Fcgr1, Mid1, Ciz1, Cutal, Lrig3, Wasl, Zcchc10, Kctd6, Itgam, Ly9, Fcho1, Tox, Fam174a, 1810062G17Rik,
Tmem132a, Pcdh8, Lemd1, Htr4, Tab3, Brf2, Pou5f1, Lzts2, Pcsk5, Mcph1, Zfp410, Rdh5, R3hcc1, Slc6a20b, Peg10, Zfp148, Vbp1, Arhgef37, Bgn, Ticrr, Nek7, Cmtm5, Ap1g1, Brwd3, Glul,
Cldn1, Stt3a, Prok2, Rxra, Dcaf1, Nqo2, Sprn, Calr4, Psmd5, Exoc6, Trav15-1-dv6-1, Susd2, Mbp, Sec13, Galntl6, Nova1, Tmem115, Tcof1, Fam169a, Eif2s2, Atxn7l3, Zdhhc3, Dnaaf2, Slc1a1, Ube2r2,
Pccb, Sema5a, Sema3c, Vcpip1, Caprin2, Dcaf10, E230025N22Rik, Slc68a1, Crbn, Fgf15, Hacd2, Rad51d, Hint2, Dock7, Eif4g1, Arhgef3, R3hcc1l, Exoc1, Ankrd63, Cd47, Cfap36, Muc20, Stard13, Alg9, Mrpl54,
Mpzl3, Pitpna, Dpyd, Akap13, Lin9, Obi1, Pcolce2, Camk2b, Wdr12, Eif4enif1, Ins2, Tmem186, Ndufb11, Glt8d2, Aptx, Rimkla, Als2, Slc66a2, Plxdc2, 4933427D14Rik, Ran, Zc3h18, Spout1, Parm1, Paqr8,
Snx25, Glb1, Klc1, Eif2ak1, Slc4a1ap, Coro7, Uqcc1, Spink14, Mrc1, Sharpin, Tbcb, Exoc8, Ankrd2, Otoa, Gnai3, Yipf5, Tjap1, Mogs, Mrpl32, Gatc, Trpc4, Heca, Arl8a, Rab7, Arid1a,
Patl1, Aire, Top1, Gm28043, Tlcd1, Poc5, Ubap2l, Tent5b, Mrps14, Lhfpl1, Slco3a1, Arhgef16, Safb, Map4, Rab39a, Maff, Pgm2, Pex11a, 4930408O17Rik, Mrps2, Agrn, Ccdc112, Rbm38, Vps11, Slc6a19,
Kcng1, Lrrc63, Mcur1, Ccl20, Gcdh, Elac2, Rnf187, Chst7, Chst3, Khsrp, C1qbp, Col9a1, Fam220a, Gimap9, Cd79b, Pigl, Ghsr, Hexd, Neurl1b, Tpp1, Smoc2, Orc4, Cby3, Ifnar1, Ogfr,
Ugt1a5, Dync1li2, Rhoc, Xkrx, Tmem98, Ldlrap1, Gjc3, Fbxl5, Btc, Gfap, Ap1s2, Pgbd1, Gpsm3, St3gal5, Cnot11, Synrg, Hmgn3, Pitpnm2, Bahd1, Cartpt, Npm3, Sec61bl, Iqank1, Rab3gap2, Atp5mg,
Ceacam9, Zic4, Nosip, Surf1, Rnf122, Sco1, Baiap3, Akap12, Slc25a26, Heatr3, Cstf1, Pmch, Onecut3, Slc43a2, Gm10762, Fjx1, Smim20, Glce, Pdia4, Orc5, Cdnf, H2ac20, Atpaf1, Zfp85, Rev3l,
Polr3b, Zbtb40, Dctn5, Pbld1, Rcl1, Tma16, Prrg3, Rab34, Zfp185, Aktip, Nmd3, Chit1, Fnbp4, Sugt1, Arap1, Arf6, Dock8, Mydgf, Pla2g7, Ipo11, Sntg2, Btbd3, Csrnp3, Atp10d, Tcta,
Spc24, Nagk, Hacl2, Acadl, Fcf1, Hnrnpa0, Hrh3, Vav3, Wdfy3, Prmt5, Park7, Cst7, Lin52, Foxl2, Micall1, Spsb3, Pold1, Bbs2, Neu3, Edc3, Gm43720, Frmpd1, Pgk1, Kif17, Tmprss5,
Atp23, Paxip1, Zc3h11a, Ctnna1, Phf20l1, Ptafr, Lbh, Ndufaf3, Evi5, Sec24d, Retsat, Riok2, Nudt16, Scaf8, Ctxn3, Galnt6, Macroh2a1, Uevld, Ranbp9, Fam171b, Lsg1, Spag1, Unc5d, Foxj1, Ppa2,
Gltp, Prrc2c, Rnf220, Cdkn3, Gng5, Zcchc14, Igkv14-100, Csn3, Lage3, Irf2, Dele1, Esrp1, Gli2, Snrnp25, Nt5el, Zup1, Fign, Cd84, Pnliprp1, Tec, Stk31, Mgst1, Tada2b, Npy, Ccdc181,
Zfp276, Plekhg2, Azin2, Kcna3, Fars2, Dnajc5, Gm11214, Pcyt1b, Asf1a, Cdc7, Chkb, Cdc16, Dab2, Zfp113, Ywhaz, Uqcr10, Fam90a1b, Pip4k2b, Panx1, Tcp11, Ecd, Il17re, Txnrd3, Tpcn2, Prob1,
Pdhx, Nynrin, Trim50, Rft1, Itgbl1, Chrac1, Med12, Ppp1r26, Mtx1, Wfikkn2, Anp32a, Scml4, Hus1b, Flnc, Zfp518a, Itpa, S100a4, Krt31, Polb, Krtap10-23, Wdr93, Alg13, Coro2a, Eif2b1, Xylt2,
Herpud1, Mtpn, Pip4k2a, Prdm1, Tcf12, Phf20, Pwp1, Gata3un, C1galt1, Slc30a4, Phf23, Ctr9, Cib3, Set, Nob1, Igfals, Pom121l2, Chst13, Pxmp2, Spats1, Ankrd61, Amigo1, Vegfa, Prg2, Igkv14-130,
Atrx, Myrf, Kcnh7, Ttll4, Clcnkb, Mtcl3, Zc2hc1c, Hbs1l, Nwd1, Pus1, Draxin, Rnaset2a, Pycr1, Dennd1a, Ppfia2, Cdk18, B3galnt2, Coro2b, Cfap20, Cyhr1, Pdzph1, Pfkm, Dusp8, Prss35, Kbtbd11,
Pdcl, Iglj3, Adgrf2, Sipa1l3, Trib3, Tnni2, Spast, H2-Aa, Trim7, Irag2, Ahcyl1, Stoml1, Sack1b, C1qtnf12, Myl4, Btbd7, Klhdc8a, Bloc1s2, Zfpl1, Ctla4, Vps4b, Map1s, Alg8, Kctd14, Nlgn3,
Ckmt1, Cited2, Mesd, Gm42878, Kat6b, AA474408, Rspo4, Ahsa2, Krt33a, Srp19, Plek2, 2810021J22Rik, Tagap, Abhd17c, Lrig2, Skor2, H2-T10, Lmo2, Skap2, Tada3, Marveld3, Frg2f1, Scai, Abl1, Helq,
Pdk2, Ckm, Vkorc1l1, Usp22, Gm20721, Rundc3b, Mfsd12, Nckipsd, Lipa, Barhl1, Ninj2, Phactr2, Gpr4, Trappc13, Camk2n1, Basp1, Swt1, Rfc2, Dynlt2b, Bub1, Lman1, Zfp114, Zbtb8os, Pbp2, Ucn,
Lck, Heyl, Mia3, Bbx, Ddx25, Mark1, Slc9a3, Duxf4, Slc9a9, Gnal, Lekr1, Kif20b, Or2ag17, Rab38, Bub1b, Myrip, Etfbkmt, Sf3b2, Tigar, Shank1, Tbc1d10a, Pgghg, Ctps2, Galr3, Cfap221,
Tmed3, Rfx2, Gkap1, Aldoa, Ripor2, Cdkn2aip, Stac3, Ky, Rab30, Tespa1, Nudt12, Kynu, Msx3, Trbv12-1, Smim8, Myo1c, Cfap77, Osbpl8, Stat6, Tedc1, Yipf3, Calm5, Pank1, Metrnl, Zfp36l2,
Cecr2, Ufsp1, Adgb, Hipk2, Ino80, Ash2l, Klra5, Armcx2, Shox2, Ctdsp1, Kcnn4, Blvrb, Virma, Crabp2, Rbp2, Phlda3, Tnc, Mau2, Atg4b, Anxa4, Riok1, Bcl6, Garnl3, Zfp740, Qars1,
Treml2, Pank4, Aspdh, Lap3, Msi1, Aldh9a1, Lmod2, Pofut4, Mpi, Polr1has, Ntrk2, Fbxo4, Erp44, Clca3a1, Itpr3, Kdm4b, Usp45, Zfp667, Trak2, Ttc38, Olfml2a, Scimp, Rgmb, Slc39a2, B3glct,
Foxn2, Psors1c2, Ifi44l, Pag1, Atp5pd, Inhbe, Krt76, Sybu, Tmem62, Nsg1, Cog1, Mobp, Prss27, Srgap1, Trp53, Samd12, Gm20390, Ncaph2, Psmd14, Sh3bgr, Mtmr2, Ccser2, Tmem185a, Aqr, Kcnk12,
Nup35, Cdca5, Gm3468, Gtf2i, Ipo4, Nmbr, Armh3, Sec14l5, Chga, Anks1, Zfp26, Ttpa, Slc16a9, Zfp281, Fcna, Tpgs1, Cxcr3, Gfra1, Ca8, Fbxo46, Slc25a21, Rasgrp2, Crb2, Xndc1, Sntb2,
Tmem51, Celf4, Adgre1, Sorbs1, Tlr5, Skic8, Zcchc18, Phf19, Scg5, Ap1s1, Igsf9, Rrn3, Max, Mdga2, Tgfb3, 2610008E11Rik, Upk3bl, Polg, Zfp933, Polq, Socs2, Ripply3, Hnrnph2, Prkag1, Irx6,
Mad2l2, Dohh, Sft2d1, Erln, Ecscr, Slc9d1, Slc3a2, Sertm2, Muc4, Limd1, Ajuba, Rnf31, Timm17a, Cisd2, Mterf2, Fam193b, Syndig1l, Fnip2, Myo15b, Igkv10-95, Zfp612, Lrrc74b, Cdc23, Prss50, Slc43a1,
Igdcc4, Bst2, Pik3r5, Syt12, Klhl34, Med24, Usp14, Gmpr2, Esp8, Zfp521, Rnf7l, Il5, Acsl4, Rwdd1, Ciao3, Prr29, Arsk, Opn3, Ryk, Adprs, Csf2ra, Pkp3, Ncbp2, Psph, Raly,
Galnt12, Rnf126, Ubr5, Ctso, Eed, Scrn3, Rassf3, Gtpbp2, Rcan3, Ankef1, Adipor2, Dnajc5g, Efcc1, Meiosin, Klhdc4, Smim30, Serpinb7, Nat8f4, Tyk2, Patz1, Scyl1, 6330409D20Rik, Ide, Plekhf2, Nrarp,
Serp1, Nkap, Taf1d, Tm7sf3, Hdhd3, Cav2, Polr1b, Hoxc11, Taf7, Nectin3, Mcrs1, Ambra1, Dip2b, Prr11, Pxmp4, Nle1, Rpap1, Pmel, Trmt61a, Abca9, Pnn, Asnsd1, Bglap3, Ttc34, Lamtor2,
Fam181a, Syndig1, Igkv6-25, Smc1b, Cse1l, Gid8, Dnajc21, Dtx2, Vstm2b, Misp, Vps18, Ccdc73, Trit1, Zfp385a, Tspan12, Slc67a1, Acta2, Adarb1, Evc, E2f3, Oscp1, Tst, Galnt17, Thap7, Hoatz,
Micu2, Grb7, Spidr, Mpv17l2, Pramel15, Cdyl, Eya1, Polr2k, Ly6g6e, Pabpc2, Grin2c, Phf14, H2ac11, Ago4, Hcfc1, Nabp2, 3110070M22Rik, Gnaq, Adap1, Gm11939, Wrnip1, Nes, Pknox2, Ptbp2, Dlk1,
Abcf1, Pdxp, Pabir1, Sh3rf1, Dnai2, Bola1, Tshb, Tln2, Rabgef1, Slc22a21, Ripor1, Ttyh1, Nsmce1, Il1rap, Lacc1, Timm23, Mrps30, Nf1, Ccne1, Tpr, Zfp74, Paox, Ankrd60, Slc35b4, Myl6,
Cdx2, Grhpr, Emc6, Angptl1, Tsks, Rnf13, Ttf1, Taco1, Cyb561, Ly86, Nuak2, Rundc3a, Ttll3, Kctd13, Dbi, Rinl, Ca14, Mslnl, Ccdc61, Slc29a3, Hmcn1, Arpin, Larp7, Zcchc7, Gpr153,
Ppih, Slc25a48, Cep85l, Ppargc1a, Rps6ka2, Ripply2, Cbarp, Ighv1-52, Mier1, Vill, Coq7, Ints1, Zkscan16, Klhl3, Rad54l2, Cdpf1, Agtrap, Cnst, Casp2, Clock, Me3, Nme4, Rbsn, Nccrp1, Cox18,
Bud31, Plpp3, Phf12, 4930558K02Rik, Pglyrp2, Gtf2a1, Nhs, Myo9b, Hpf1, Zswim9, Pdcd7, Dll3, Dyrk4, Mtmr7, Sertad3, Fbxo21, Hrh4, Csf1, Dusp22, Tnfsf12, Tmem220, Mcm8, Cyrib, Tex10, Dcun1d3,
Mog, Mroh5, Cinp, Xrcc5, Med1, Gpr156, Slmap, Ripk1, Efnb1, Mrgpre, Arhgef26, Tubb2a, Fbxl2, Nrip3, Mtch1, Trappc1, Slitrk5, Dnaja3, Gdf10, Dock4, Sec24a, 9430069I07Rik, Grm8, Aldoart1, Prodh,
Ccdc24, Klc4, Lix1l, Zfp62, Tmem64, Rcsd1, Ppdpf, Bckdha, Zfp672, Lamc1, Osbpl10, Zbtb39, Pde9a, Srp9, Gnb1, Nemp1, Rpa1, Esyt2, Abitram, P4hb, Tubgcp6, Rab3d, 1700029H14Rik, Rab3ip, Psma6,
4921508M14Rik, Btbd16, Sowahb, Rps6ka4, Rbm42, H2-Eb1, Fbxo7, Camsap3, Nfam1, Lancl1, Nxn, Slc39a6, Birc5, Mettl16, Unk, Kdm5a, Pxdc1, Larp1, Plaat1, Tmem126a, Jakmip3, Ccdc117, Tcim, Frmd8, Galt,
Ubap2, Nanos3, Ccnb1, Atg101, Cngb1, Acad11, Mcoln3, Rmi2, Bhlhb9, Twf1, Top1mt, Cramp1, Rragb, Actrt3, Nmi, Polr1g, Arfgap1, Gpr107, Slc25a12, Gpr176, Zfp157, Wnt3a, Commd10, Atf2, Snrnp70,
Hmgxb4, Tlcd3b, Mme, St13, Dck, Chst1, Snrpg, Traip, Lmcd1, Acad10, Fam151b, Ndufb4, Afp, Thtpa, Slfn2, Slc52a3, Ren1, Smad6, H2-T13, Phactr1, Ptges, Cacna2d4, Arhgef2, Dpysl3, Hmgcs1,
Zfp688, Smox, Shisa2, Scd4, Prpf38b, Chrnb1, Gdpgp1, Zswim8, Tbc1d23, Btbd18, Lsp1, Nol10, Trappc2, Papln, Trav13-5, Cep41, Actr10, Tas1r3, Serpinb2, Rab1b, Clybl, Fbxo24, Zkscan1, Zkscan2, Fas,
Arl14epl, Jdp2, Alox5ap, 8030441M13Rik, Hspb8, Klf3, Clec12b, H2bc27, Jhy, Sh3bp5, Ndufaf5, 9130230L23Rik, Fbxl3, Mettl27, Trp53rka, Rpl10a, Qng1, Ddc, Adgrf3, Prkg2, Ypel5, Gpr87, Clec4b1, Lrrfip1, Tbxas1,
Ddx24, Fancl, Ca9, Trim12a, Spef1, U2af1, Pdpk1, Naf1, Gnpnat1, Aamdc, N4bp2l1, Taf9, Brsk2, Yme1l1, Hscb, Tmem191, Kank1, Spink1, Grhl2, Camta1, Usp31, Smurf1, Hspb7, Ifitm10, Zswim7,
Ccdc85a, Trmt11, Tmem255a, Chrna3, Rab11b, Gm10203, Trpm1, Prxl2c, Pikfyve, Asxl1, Gys2, Rapgef1, Sort1, Zbtb7b, Efcab9, Lyst, Rnf25, Hrh2, Hdac6, Ntn1, Rps3, Hgfac, Tmem167b, Ppp1r1b, Gm20604,
Thy1, Retreg2, Usf3, Ly6h, Taok3, Gps1, Prr23a3, Arl1, Srprb, Ttc1, Prkcb, Id4, Foxe1, Shb, Cers6, B9d2, Ybx2, Cnpy1, Gzma, Ino80e, Foxp2, Uap1l1, Fut4, Ncam1, Samm50,
Or52n4, Agpat2, Pskh1, Cd109, Pfn4, Zfp994, Hsd17b10, Gm21969, Srsf3, Wdcp, Ctdsp2, Zfp386, Steap1, Rgsl1, Echdc1, Gm867, Lhx3, Yy2, Snapc5, Htr2b, Zscan29, Hspa8, Ddias, Frem1, Far1,
Bag4, Actg2, Tent2, Ptprd, Nampt, Mrtfa, Mrps5, Siah1a, Atp8b3, Uchl1, Zfp618, Sigmar1, Abcg5, Otub2, Caap1, Sema3g, Pla2g2e, Map4k3, Defb39, Ptpn1, Zfp367, Nefl, Idnk, Cdk13, Tmem205,
Espn, Mprip, Tmem218, Tcp11l2, Alk, Chst11, Wdr31, Ppcdc, Tmem101, Spsb1, Defb15, Aars1, Rhot1, Vegfd, Tspan2, Reep5, Mylip, Grtp1, Sfrp4, Ager, Fate1, Vps52, Bpifa3, Dok7, Cfdp1,
Pik3cg, Cntf, Tbl2, Decr1, Impa1, St6galnac6, Tanc2, Ten1, Ift20, Dennd10, Ca3, Rgs2, Garin1a, Fsd1, Sh3gl1, Igkv6-13, Smc2, Napg, Dedd2, Oxsr1, Ring1, Sapcd2, Rfesd, Ap1m2, Tmc3,
Neurl1a, Zfp874a, Ipo8, Dbnl, Parva, Tcea1, Amotl2, Spata6l, Tceal9, Sbpl, Atp1a1, Cldn23, Rpl4, Zfp11, Sox13, Etf1, Sirpa, Pabpc1l, Slc7a3, Tcp11l1, Usp33, Tmem45a, Orai3, Dpm1, Dstyk,
Atp6v0a4, Elp6, Man2c1, Zbtb10, Ap4m1, Zfp229, Mthfsd, Vps13b, Bmp4, Ap5m1, Pkia, Ripk2, Dnajb4, Pin1, Fkbpl, Exosc3, Cxxc1, Ttc9b, Otulin, Ppp1r15a, Ctu1, Nnat, Flcn, Tmem80, Tcn2,
Adtrp, Emid1, Fam8a1, Prox2, Gna11, Dpep2, Polr2d, Cnot12, Slc60a2b, Fblim1, Cnnm1, Ik, Becn1, Grn, Akr7a5, Ckap2, Manbal, Olfm1, Nadk2, Myadml2, AW554918, Emd, Dmd, Foxred1, Fundc2,
Lrrc56, Lmnb2, Kif26b, Gpsm1, Txndc5, Egfl7, Pgm1, Rnf17, Ccdc180, Gas2, Slc24a2, Shisa5, Padi2, Dync2li1, Emc4, Bcar1, Rasd2, Cdv3, Snx30, Tspo, Mtpap, Fhdc1, Taf5l, Prmt8, Slc6a17,
Amz2, Gnat2, Crkl, Mamstr, Cacnb3, Lrguk, Adgre5, Phlda1, Apod, Map1lc3b, Rpl11, Zfas1, Nup214, Or9s13, Bcr, Iws1, Vamp4, Tedc2, Paxbp1, Ascl4, Amigo2, Rufy4, Upf2, Scarf2, Mindy4,
Scly, Slc12a4, Zcchc12, Ccdc107, Mzt2, Gng4, Arglu1, Stom, Carmil3, Chdh, Qsox2, Tmem245, Brsk1, Tdh, Ep300, Cd69, Ankrd29, Cd7, Tbk1, Mtmr1, Gon4l, Tma7, Zfp458, Ece2, Mrps24,
Tiparp, Dnai3, Nelfb, Ndufs4, Src, Crtap, Ftdc1, Necap2, Islr2, Epor, Abhd10, Stam, Prlr, Pagr1b, Prl8a1, Lrrc9, Gfus, Fancd2, Gpr6, Aldh18a1, Galnt7, Gstm5, Dkc1, Lrpprc, Commd5,
Slc2a13, Sez6l2, Lgals8, Ddx52, Zfp239, Flna, Gsc, Reep6, Minar1, Dclre1b, Cadm3, Plcd3, Cenpo, Csnk2a2, Nudcd3, Nipal2, Tbc1d4, Maip1, Hps6, Usb1, Sap30bp, Slc35b2, Ybx3, Pdgfa, Ikbip,
Mcidas, H2-T5, Prdm4, Fam204a, Usp1, Plekhm1, Rps15, Smg5, Ctxn1, Tex101, Slc12a6, Sall3, Spaca1, Edem3, Nhsl1, Gm5475, Mycn, Oser1, Synm, Fitm2, Ndel1, Rab11fip4, Ssh2, Znrf3, Robo2,
Snx29, Irf2bp2, Mettl4, Clspn, Ildr1, Arid5a, Dmtf1, Dbndd1, Acot8, Klk7, Romo1, Mmp11, Itga9, Nup93, Prr5, Dgcr8, Slc25a28, Stard6, Slc16a4, Sox4, Abhd2, Dda1, Serpinf1, Kif1a, B4galnt2,
Plekhm3, Dagla, Trim16, Coq4, Elovl7, Cyp20a1, Ccdc88a, Hcn3, Psmg3, Mef2a, Ascc1, Rab10, Zmym3, Zfp442, Nufip2, Sec63, Cmklr2, C130032M10Rik, Paip2b, Ccdc12, Frs2, 1600014C23Rik, Prss12, Foxj3, Rpl6,
Actr5, Fam81a, Bmper, Ak4, Elobl, Hapln2, Tmtc2, Spta1, Mcrip1, Vezf1, Slc4a1, Dot1l, Rnf141, Syne4, Xrra1, Cyp7b1, Hsd17b14, Vta1, Ly96, Tmem67, A430033K04Rik, H2aj, Ftcd, Dera, Sycp2l,
Cxxc5, Erbin, Ubox5, Gnas, Gm5113, Exosc4, Tenm4, Osgin2, Gadd45g, Mfap1b, Cep350, Cspg4b, Spata13, Arhgap25, Higd2a, Cnnm4, H2-Q2, Tmem125, Senp6, Taldo1, Aldh7a1, Chid1, Plaur, Lrp5, H1f2,
Rfxank, Tead2, Kpna7, Fbll1, Ube2d1, Antxr2, Crk, Dnajc18, Srpk3, Ttc14, Ric1, Dleu7, Ifna16, Cxcr5, Tsg101, Gpam, Il2rg, Rnf121, Capn6, Traf5, Brd9, Axdnd1, Clec14a, Lpp, Traj12,
Nkain2, Galnt9, Ift88, Mib1, Pak5, Gab2, Haus3, Irak4, Cdc42ep2, Cmah, Defb36, Lrrtm3, Alg14, Ppp1r3e, Cfap54, Micall2, Eif1a, Suclg1, Rorb, Usp35, Jmjd6, Dctn6, Rassf1, Haspin, Irf2bp1,
Uqcr11, Spata31, Vamp3, Ano10, Zfp536, Hagh, Tlr7, Ppp1r13l, Plk5, Zfp532, Myo1b, Anpep, Lamb1, Reps2, Itih3, Carns1, Tap1, Slc17a6, Acot4, Chmp6, Rhbdd2, Pigq, Muc3a, Dmp1, Coa5,
Desi2, Fbf1, Kdm4c, H2ac10, Cenpu, Ints7, Mrpl46, Pfpl, Btaf1, Cyp4x1, Plrg1, Armc2, Cggbp1, Taok2, Klf11, Arfgap2, Prdm10, Qrich1, Mroh7, Siglech, Gdap1, Ppm1l, Ppp1r13b, Tspan32, AU040320,
Ptpn22, Vapb, Lactb2, Fntb, Trav14-1, Mb, Stx5a, Eif3b, Cds2, Cdiptos, Ccdc14, Zfp385c, Rps25, Colec12, Rbm5, Kcnk4, She, Mrpl55, Idi1, Lrrc14b, Ung, Antxr1, Tmem41a, 2610042L04Rik, Piwil2,
Ccdc90b, Cnksr3, Lix1, Retreg3, Yjefn3, Efl1, Oxa1l, Ccdc82, Crocc, Cuedc2, Klhdc10, Cgnl1, Slc9a8, Cmpk2, Mrpl36, Ifnlr1, Pomt1, Tvp23a, St18, Nyap1, Rpl9-ps6, Psme2, Sema6c, Lifr, Mapk15,
Fkbp5, Flywch1, Ccdc81, Trhr, Sall4, Efemp2, Krtap10-25, Wipi1, F2rl1, Rtkn2, Zfp687, Snap25, Tbc1d9b, Rdx, Ckap2l, Ptpn23, Gpt2, Lima1, Usp30, Mtmr10, Slc14a2, Ndufa3, Ola1, Cebpd, Shoc2,
Ets2, Pctp, H1f1, Rufy2, Lect2, Bscl2, Zfp850, Hgsnat, Tmem18, Ccdc15, Parl, Zranb2, Vezt, Pitx3, Med31, Sap30, Rpl10l, Lama2, Creg1, Pwwp2a, Itga1, Hycc2, Mbtd1, Pkd2l2, Fam124b,
Rsph6a, Nlrp1a, Cfap206, Rab5if, Trim58, Rbm10, Serpina3g, Slc35d2, Vasn, Nubp1, Mrpl33, Arl4c, Rmnd5b, Gphr, Sepsecs, Ppp1cb, Spcs2, F3, Commd8, Gemin2, Ksr2, Cd74, Eci1, Prpf19, Dipk1b,
Gne, Rrp1, Slc16a13, Sub1, Map7d3, Lclat1, Krt78, Tmem239, Rab27b, Ift46, Ppm1d, Npc2, Xbp1, Cyp2c23, Magi2, Afap1, Tmem63a, Zfp619, Lin7c, Pdzd11, Dok1, Naglu, Crb1, Ntm, Zfp655,
Amdhd1, Itgb1, Best2, Fabp12, Cr2, Anapc15, Fam161a, Tbcc, Susd1, Or13j1, Abhd13, Igkc, Ost4, Mpzl2, Rps6ka3, A730049H05Rik, Serinc5, Ninl, L3mbtl2, Acsl5, Phf8, Rwdd4a, Get4, 5730522E02Rik, Rxfp2,
Mus81, Tmem214, Sox7, Pdp2, Ets1, Ptpn18, Nae1, Manf, Uhrf1, Tipin, Cd1d1, Trafd1, Coxfa4, Pgs1, Cox15, Optc, Dscc1, Slc1a5, Erg28, Acyp1, Insig2, Ubp1, Il9r, Ptpn6, Mfap3,
Iglj4, Zkscan6, Nars1, Prcc, Mrpl43, Tmem128, Kcnh6, Ntaq1, Plb1, Mansc4, Rngtt, Trub1, C2cd5, Acmsd, St8sia1, Dnmt3l, Tmem121b, Pard6b, Bmp8a, Sp140l2, A130051J06Rik, Mfap1a, Os9, Ptcra, Sfxn1,
Idh2, Entpd2, Lrrn4, Arf2, Nod2, Porcn, Plscr2, Creld1, Has2, Pspc1, Herc6, Spire2, Spice1, Igkv9-120, Scn1b, Pim2, Fkbp10, Usp51, Il17rb, Rpl41, Dmrt3, Pip4k2c, Ablim2, Igkv14-126, Ighv1-77,
Psmd8, Selenok, Pofut1, Satb1, Snx6, 9530068E07Rik, Isyna1, Cnn2, 4930550C14Rik, Dpy19l1, Ppp1r12c, Sarnp, Isl1, Pip5k1b, Maged1, H2az2, Snx4, Tgfbi, Nr0b2, Actr1a, Dlk2, Calr3, Rps6kb2, Zbtb4, Pcdh12,
Sgo2b, Cnot7, Btg3, Atxn2, Jade3, Mtnd4l, Aqp9, Arhgef28, Rgs7, Pisd, Kcns3, Nkx6-2, Lyl1, Ubxn8, Sirt2, Col13a1, Rbm22, Fam78b, Pes1, Tmx1, Dennd5a, Cbr3, Celsr2, Scgn, Rnf43,
Cln6, Eid2b, Apc2, Rbms2, Trbj2-1, Gchfr, Ociad1, Wars1, Snx19, Mob1b, Zdhhc19, Gm10645, Washc3, Pla2g15, Ociad2, Vsig8, Stpg1, Simc1, Nin, Moap1, Rragc, Trim67, Cdk7, Npepps, Cckar,
Pabpc4, Hyal1, Zxdc, Procr, Pi4k2a, Alad, Slco4a1, Snapin, Ceacam1, Brap, H2-DMb1, Arl6ip1, Reep4, Pttg1, Arhgap27, Rnf34, Eif2b4, Fbxo30, Ulbp1, Trim32, Rgs19, Ecrg4, Dcun1d4, Epdr1, Stk24,
Lhfpl5, Agbl3, Elapor2, Cox6b1, Luc7l3, Tmem35a, Srek1ip1, Ext1, Pam16, Cox8c, Epn1, Airim, Recql5, Eif4a2, Gtpbp4, Zfx, Cyc1, Tgm2, Tlr11, Kif9, Ctdp1, Tent5c, Gdf11, Gcnt2, Cnot2,
Zfp617, Smim35, Ddx3x, Ndnf, Mpst, Ggnbp1, Coro6, Mrpl10, Dtx3l, Muc13, Pitrm1, Tlcd4, Adrb2, Gprc5b, Popdc1, Tph1, Eef1e1, Mef2d, Ppy, Fam149a, Rb1cc1, Zfp280c, G2e3, Tceal8, Fgf12,
Tet2, Mocs1, Dscaml1, Atp5me, Sprr1a, Zfp953, Tmsb4x, Grep1, Cobll1, Nup37, Nwd2, Fech, Tiprl, Cd300lf, Emc2, Serhl, Gnai1, Pstpip2, Gdpd2, Ang2, Izumo1r, Cnr1, Ctbs, Rad54b, Nab2,
Urgcp, Akap9, Zfp592, Mea1, Zcchc24, Mbd2, Rhbdd1, Phf21a, Sugct, Kpna1, Mrps7, Zfyve1, Snx24, Fscn2, Nr5a1, Erich3, Tafa5, Pdcd6ip, Mrps15, Mrps12, Acox3, Abca17, Adcy10, Tnni1, Laptm4b,
Pno1, Gpsm2, Cep44, Ino80d, Cfap46, Cry1, Lgals7, Cpa2, Ina, Rab9, Ppp2r5b, Brms1l, Pou2af1, Arap2, Cdk2ap1, Unc80, Vmn1r11, Mrps34, Igkv9-123, Tsacc, Mas1, Tacr2, Stk11ip, Rpl7, Tll2,
Ppm1a, 1700001O22Rik, Phyh, Dctn2, Elf4, Aplp1, Zbtb7c, Lmbrd2, Crcp, Eml6, Casp14, Olfml3, Eipr1, G3bp1, Dlg5, Ppp1r10, Nus1, Irf5, Tom1l1, Csrnp1, Cdhr18, Bcl7c, Pard3b, Zswim3, Rnf213,
Evx1, Samd9l, Lrrc26, Pias4, Brip1, Lmbr1l, Ostf1, Dnajc3, Gm7008, Cass4, Dync1i2, Phkg2, Taok1, Smarcc2, Ap4e1, Pygo2, Gm14190, Gltd3, Dyrk1b, Mab21l3, Erbb2, Mymk, Col4a5, Fanci, Ninj1,
Als2cl, Galnt13, Pakap, Tmem203, Col4a4, Anxa6, AI987944, Sarm1, Wdr4, Mbtps2, Zfp385b, Zfp143, Cyp2ab1, Cacng1, Btbd2, H2-Eb2, Bax, Tap2, Gemin6, Fam219b, Cd68, Ago3, Strap, Tubg2, Setd6,
Fmo5, Mitd1, Pfdn6, Zmym1, Tfap2e, Fmo1, Tmem216, Zfp758, Cul4a, Kifap3, Ubxn2b, Irgq, Nfkb2, Cap1, Zfp638, Lrrc15, Scel, Zmym4, Peak1, Epb41, Glp2r, Ranbp10, Ska3, Prom2, Rpp25l,
Clec18a, Mcf2l, Slc10a4, Notch4, Slc35b1, Stk17b, Dio3, Armh4, Atr, Cwc15, Tnk1, Pitpnm1, Itgb8, Trbv23, Bhlhe40, Eif4g2, Mtrr, Cbs, Wasf2, Zfp646, Zfp207, Acat2, Rcc1, Ier3, Birc6

Transcription factor: Tcf3 (transcription factor 3)
